Organism: Mus musculus
Source: miEAA, miRWalk Diseases mature

microRNAs (3):
- mmu-miR-17-5p
- mmu-miR-297b-3p
- mmu-miR-297b-5p

microRNA set: Lymphoma
